Swr1 complex
Sus scrofa, Gene Ontology annotations

A multisubunit protein complex that is involved in chromatin remodeling. It is required for the incorporation of the histone variant H2AZ into chromatin. In S. cerevisiae, the complex contains Swr1p, a Swi2/Snf2-related ATPase, and 12 additional subunits.

Identifier: GO:0000812
Synonyms: SWR-C
Parent terms: is a histone deacetylase complex; is a INO80-type complex; part of nuclear chromosome
Aspect: cellular component
Evidence codes: IBA biological aspect of ancestor; IEA electronic annotation

Genes annotated directly (3):
- SRCAP (Snf2 related CREBBP activator protein): part of, IBA; IEA
- EP400 (E1A binding protein p400): part of, IBA; IEA
- ACTR6 (actin related protein 6): part of, IBA; IEA

Genes annotated directly: part of, IBA (6):
- CFDP1 (craniofacial development protein 1)
- DMAP1 (DNA methyltransferase 1 associated protein 1)
- RUVBL1 (RuvB like AAA ATPase 1)
- RUVBL2 (RuvB like AAA ATPase 2)
- VPS72 (vacuolar protein sorting 72 homolog)
- ZNHIT1 (zinc finger HIT-type containing 1)

Genes annotated directly: part of, IEA (4):
KAT5 BRD8 ING3 ANP32E
